H4K20me1_myotube_hg19_1 (part 2 of 2)
Homo sapiens, Harmonizome dataset ENCODE Histone Modification Site Profiles

Set type: histone modification site profile
Association: gene-histone modification site profile associations by modification of histone near gene in cell line
Measurement: histone DNA-binding by ChIP-seq

Genes, continued:
MIR4754 MIR4757 MIR4761 MIR4762 MIR4764 MIR4766 MIR4767 MIR4769 MIR4774 MIR4779 MIR4780 MIR4782 MIR4791 MIR4796 MIR4797 MIR4798 MIR4799 MIR4802 MIR4803 MIR483 MIR484 MIR485 MIR491 MIR500A MIR500B
MIR501 MIR502 MIR503 MIR504 MIR5047 MIR505 MIR532 MIR541 MIR542 MIR548AC MIR548AD MIR548J MIR548K MIR549A MIR553 MIR555 MIR558 MIR567 MIR570 MIR573 MIR575 MIR578 MIR586 MIR589 MIR591
MIR600 MIR600HG MIR609 MIR614 MIR615 MIR620 MIR622 MIR634 MIR643 MIR644A MIR648 MIR658 MIR660 MIR661 MIR663A MIR663B MIR668 MIR670 MIR671 MIR7-3 MIR7-3HG MIR744 MIR758 MIR760 MIR761
MIR762 MIR764 MIR769 MIR770 MIR891B MIR92A1 MIR93 MIR937 MIR938 MIR940 MIR943 MIR99A MIRLET7A1 MIRLET7C MIRLET7F1 MIRLET7G MIRLET7I MITF MIX23 MKNK1 MKRN1 MLF2 MLH1 MLLT1 MLLT10
MLLT10P1 MLLT3 MLLT6 MLX MLXIP MLYCD MMAA MMADHC MME MMP11 MMP24 MND1 MNMIP1 MOAP1 MOB1B MOB4 MON1B MORC4 MORF4L1 MORF4L2 MORN2 MORN5 MOSPD1 MOSPD2 MPDZ
MPG MPHOSPH10 MPHOSPH8 MPP1 MPP4 MPP7 MPST MPV17 MRC2 MRFAP1 MRM1 MROH6 MROH7 MROH7-TTC4 MROH8 MRPL17 MRPL22 MRPL3 MRPL32 MRPL36 MRPL42 MRPL44 MRPL46 MRPL49 MRPL50
MRPL51 MRPL57 MRPL58 MRPS11 MRPS15 MRPS16 MRPS22 MRPS26 MRPS34 MRPS35 MRPS7 MRPS9 MRS2P2 MSANTD3-TMEFF1 MSC MSH3 MSH4 MSMO1 MSRB2 MSTN MSX2 MT1B MT1E MTA2 MTA3
MTCH1 MTCL1 MTCL2 MTERF2 MTERF3 MTFMT MTFR1 MTFR1L MTFR2 MTHFD1 MTHFD2 MTHFD2L MTHFR MTMR1 MTMR10 MTMR12 MTMR9 MTNAP1 MTO1 MTPAP MTR MTRES1 MTREX MTRF1L MTRFR
MTRNR2L1 MTRNR2L3 MTRR MTVR2 MUM1 MUSK MUSTN1 MVD MVP MXD1 MXD3 MYBPHL MYC MYCBP MYDGF MYG1 MYH11 MYH14 MYH3 MYL11 MYL12A MYL12B MYL5 MYL6 MYLIP
MYLK MYNN MYO10 MYO18A MYO1D MYO1E MYO3B MYO5A MYO5C MYO9A MYOC MYOF MYOM1 MYORG MYOZ2 MZF1 N4BP2 N4BP2L2-IT2 N4BP3 NAA10 NAA11 NAA16 NAA35 NAA38 NAA50
NAA60 NAAA NAB1 NAB2 NAE1 NALF1 NAMPT NANOS1 NAP1L1 NAP1L3 NAP1L4 NAPB NAPG NASP NAT2 NAT8 NAV2 NAV2-AS4 NAXE NBAS NBEA NBEAL1 NBN NBPF1 NBPF15
NCAPD2 NCAPG NCEH1 NCK1 NCLN NCOA1 NCOA2 NCOA7 NCOR1 NCR3LG1 NCS1 NCSTN NDC80 NDE1 NDEL1 NDRG1 NDST2 NDUFA1 NDUFA10 NDUFA12 NDUFA2 NDUFA6 NDUFA7 NDUFA8 NDUFAF2
NDUFAF3 NDUFAF4 NDUFAF5 NDUFAF7 NDUFB1 NDUFB10 NDUFB6 NDUFB8 NDUFB9 NDUFC2 NDUFC2-KCTD14 NDUFS3 NDUFS5 NDUFS6 NDUFS7 NEAT1 NECAB1 NECAB2 NECAB3 NECTIN2 NECTIN3 NEDD1 NEDD4 NEDD4L NEDD8
NEDD8-MDP1 NEFH NEFL NEGR1 NEIL2 NEIL3 NEK1 NEK5 NEK7 NEK9 NELFA NES NETO2 NEU2 NEURL1 NEURL1B NEURL2 NF1 NF2 NFATC2 NFATC4 NFE2L3 NFIL3 NFIX NFKBIA
NFKBIB NFKBIL1 NFU1 NGRN NHERF1 NHLRC2 NHLRC3 NHSL1 NID1 NIF3L1 NIFK NIM1K NIPA2 NIPAL2 NIPAL3 NIT2 NKAIN3 NKAPD1 NKIRAS1 NKRF NKX3-1 NLGN3 NLN NLRP10 NLRX1
NMB NME1 NME1-NME2 NME3 NME4 NME5 NME6 NMRK1 NMT1 NMT2 NOA1 NOAZFP NOC3L NOC4L NOCT NOL10 NOL11 NOL3 NOL4L NOL6 NOLC1 NONO NOP10 NOP14 NOP14-AS1
NOP16 NOP2 NOP53 NOP58 NOPCHAP1 NOS1AP NOSIP NOTCH2 NOTCH2NLA NOTCH3 NOXRED1 NPAS3 NPAS4 NPBWR2 NPC1 NPC2 NPDC1 NPEPL1 NPFF NPHP1 NPHP3 NPHP3-ACAD11 NPHP3-AS1 NPHP4 NPLOC4
NPM3 NPPA NPRL2 NPTN NPTXR NR1H2 NR2C2 NR2F2 NR2F6 NR6A1 NRBP1 NRDC NRF1 NRN1L NRON NRP2 NRSN2 NSD3 NSDHL NSG2 NSMAF NSMCE2 NSMCE3 NT5C NT5C1A
NT5C3A NT5DC3 NTAN1 NTAQ1 NTMT2 NUBP2 NUBPL NUDC NUDCD1 NUDCD3 NUDT13 NUDT14 NUDT15 NUDT16 NUDT16L1 NUDT21 NUDT3 NUDT6 NUDT9 NUFIP1 NUMB NUP133 NUP188 NUP205 NUP35
NUP88 NUP98 NUSAP1 NUTF2 NXF1 NXN NXNL2 NXT1 NXT2 OBI1 OBSL1 OCA2 OCRL ODAPH ODF2L ODR4 OGFOD1 OGFR OIP5 OLFML3 OMG OMP OPN1SW OPN3 OPN5
OR1L3 OR2A12 OR2K2 OR2S2 OR2T1 OR4C16 OR4X1 OR51A4 OR51F2 OR51T1 OR52M1 OR56A1 OR5K4 OR6B3 OR6C3 OR6C70 OR7A10 OR7C1 OR8B3 OR8J3 ORC3 ORC6 ORMDL1 ORMDL2 ORMDL3
OSBP OSBPL7 OSCP1 OSER1 OSGEP OSGIN1 OSMR OSR2 OSTC OSTF1 OTOR OTUD3 OTUD4 OTUD5 OTUD7B OVCA2 OVCH1 OVGP1 OXA1L OXNAD1 P2RX5 P2RX5-TAX1BP3 P2RX6 P2RX6P P2RX7
P2RY2 P3H1 PA2G4 PAAF1 PABIR1 PABIR2 PABPC1L PABPN1 PACRGL PACS1 PACSIN2 PACSIN3 PAG1 PAICS PAK2 PALB2 PALM2AKAP2 PAMR1 PAN3 PAN3-AS1 PANK1 PANK4 PAPLN PAPOLA PAPOLG
PAPPA PAPSS1 PAQR3 PAQR8 PARL PARN PARP1 PARP11 PARP16 PARP2 PARP3 PARP6 PARP8 PARS2 PARVA PATL1 PATZ1 PAWR PAXBP1 PAXBP1-AS1 PBDC1 PBOV1 PBRM1 PBXIP1 PCBP1
PCBP3 PCCA PCCB PCDH1 PCDH12 PCDH9 PCDHA3 PCDHB10 PCDHB18P PCDHB9 PCDHGA10 PCDHGA7 PCDHGB5 PCDHGB8P PCDHGC4 PCDHGC5 PCGF5 PCID2 PCIF1 PCM1 PCMT1 PCMTD2 PCNA PCNA-AS1 PCNAP1
PCNP PCNT PCNX2 PCNX3 PCNX4 PCSK5 PCTP PCYOX1 PCYT1A PCYT2 PDAP1 PDCD11 PDCD1LG2 PDCD2 PDCD4 PDCD5 PDCD6IP PDCD7 PDCL PDE12 PDE6D PDF PDGFRA PDGFRB PDHB
PDHX PDIK1L PDK3 PDLIM3 PDPK1 PDS5A PDS5B PDXP PDZD9 PEBP1 PECR PEF1 PEG10 PELI1 PELP1 PER1 PER2 PER3P1 PET100 PET117 PEX19 PFKFB1 PFKFB3 PFKL PGAP2
PGBD4 PGBD5 PGD PGF PGK1 PGM3 PGS1 PHACTR4 PHC1 PHETA1 PHF1 PHF10 PHF12 PHF14 PHF20L1 PHF21A PHF23 PHF7 PHIP PHKA2 PHLDA1 PHLDA2 PHLDA3 PHLDB1 PHLPP2
PHOX2B PHPT1 PHTF2 PI4K2A PI4K2B PIAS2 PIAS3 PICSAR PIGU PIGV PIGX PIGY PIH1D2 PIK3CA PIK3CG PIM1 PIM2 PIN1 PINK1 PIP4K2B PIP4P1 PIP5KL1 PITHD1 PITPNM1 PITPNM2
PITPNM3 PIWIL2 PIWIL4 PKHD1 PKIA PKIG PKM PKN1 PKN2 PKNOX1 PLA1A PLA2G12B PLA2G15 PLA2G4B PLAA PLAC4 PLAC8 PLAT PLB1 PLBD2 PLCB4 PLCL1 PLCZ1 PLD3 PLEC
PLEKHA1 PLEKHA5 PLEKHA8P1 PLEKHF1 PLEKHG2 PLEKHG4 PLEKHG7 PLEKHH3 PLEKHM2 PLEKHO1 PLEKHS1 PLIN3 PLK1 PLOD2 PLP2 PLPP1 PLPP5 PLRG1 PLS3 PLXNA4 PLXND1 PMFBP1 PML PMPCA PMPCB
PMS1 PNKD PNMA1 PNN PNP PNPLA3 PNRC2 POC5 PODNL1 PODXL PODXL2 POFUT1 POFUT2 POFUT3 POFUT4 POGK POLD1 POLD4 POLDIP3 POLE3 POLG POLG2 POLH POLI POLK
POLL POLM POLR1A POLR1C POLR1D POLR1E POLR2B POLR2D POLR2E POLR2F POLR2H POLR2K POLR2L POLR2M POLR3A POLR3B POLR3C POLR3F POLR3G POLR3GL POLR3H POM121 POMK POMP POP1
POP5 POR POT1 POU2F1 POU6F1 PP14571 PPA1 PPARD PPARGC1A PPAT PPDPF PPFIA1 PPFIBP1 PPFIBP2 PPHLN1 PPID PPIG PPIL3 PPIL4 PPIL6 PPM1E PPM1H PPP1CA PPP1CC PPP1R12C
PPP1R13B PPP1R16A PPP1R1A PPP1R26 PPP1R3B PPP1R3C PPP1R3D PPP1R3F PPP1R7 PPP2R1B PPP2R2C PPP2R3C PPP2R5E PPP4C PPP4R3B PPP5C PPP6R2 PPT1 PPTC7 PPWD1 PQBP1 PRB4 PRCC PRCP PRDM1
PRDM10-DT PRDM11 PRDM2 PRDM4 PRDX1 PRDX2 PRDX3 PRDX6 PREB PRELID1 PRELID3B PREPL PRH1 PRH1-PRR4 PRICKLE2 PRIMPOL PRKAA1 PRKACA PRKAG3 PRKAR1B PRKCA PRKCI PRKD1 PRKD3 PRKDC
PRKY PRMT1 PRMT2 PRMT5 PRMT7 PRMT9 PROB1 PRORP PROSER1 PROSER2 PRPF3 PRPF38B PRPF39 PRPF4 PRPF8 PRPS1 PRR12 PRR15 PRR34 PRR4 PRR7 PRRC1 PRRG1 PRRG2 PRRT2
PRSS30P PRTG PRUNE1 PRXL2B PSEN1 PSENEN PSMA2 PSMA3 PSMA7 PSMB10 PSMC2 PSMC3 PSMC4 PSMC5 PSMD12 PSMD13 PSMD3 PSMD4 PSMD7 PSMD8 PSMD9 PSME1 PSME2 PSMG1 PSMG3
PSMG4 PSORS1C2 PSPC1 PTAR1 PTCD3 PTDSS1 PTDSS2 PTGDR PTGER1 PTGER4 PTGES3 PTGR3 PTH1R PTH2 PTMS PTPA PTPDC1 PTPN11 PTPN13 PTPN2 PTPN22 PTPRJ PTPRM PTPRO PTRH1
PTTG1 PTX3 PUDP PUF60 PURG PUS1 PWP2 PXDN PXDNL PXT1 PYCARD PYGO1 PYROXD1 QPCT QPCTL QRICH1 QSER1 RAB11FIP2 RAB11FIP3 RAB11FIP4 RAB11FIP5 RAB12 RAB15 RAB18 RAB1B
RAB20 RAB24 RAB2B RAB30 RAB31 RAB33B RAB34 RAB35 RAB3C RAB40C RAB41 RAB4B RAB4B-EGLN2 RAB5B RAB5C RAB5IF RAB8A RAB8B RAB9B RABAC1 RABGEF1 RABL6 RACGAP1P1 RAD1 RAD17
RAD18 RAD23A RAD51 RAD51AP2 RAD54B RAD54L2 RAD9A RAD9B RAET1E RAG2 RAI14 RALB RALGAPA2 RALGPS1 RALGPS2 RAMP1 RAMP2 RAN RANBP1 RANBP17 RANBP6 RANGAP1 RAP1B RAP1GAP RAP2A
RAP2B RAPGEF1 RAPGEF2 RAPGEF6 RAPGEFL1 RAPSN RARRES1 RARRES2 RARS1 RARS2 RASA2 RASA3 RASAL2 RASL11A RASL12 RASSF10 RASSF2 RASSF5 RASSF8 RAVER1 RAX RB1 RBBP5 RBBP7 RBFOX2
RBL2 RBM22 RBM24 RBM25 RBM26 RBM26-AS1 RBM27 RBM28 RBM47 RBM6 RBMS2 RBMX RBMY1A3P RBPJ RBPMS RBSN RBX1 RC3H1 RC3H2 RCAN1 RCAN2 RCBTB1 RCCD1 RCE1 RCOR1
RCOR3 RD3 RDH11 RDM1 RDX RECQL RECQL4 REEP4 RELA RELB RELL1 RELL2 RERG RESF1 REST RETREG1 RETREG2 RETREG3 RETSAT REV1 REV3L REX1BD REXO2 REXO4 RFC3
RFLNA RFLNB RFX3 RFX5 RFX7 RFXAP RGL1 RGL2 RGP1 RGR RGS2 RHBDD1 RHBDD2 RHBDL1 RHNO1 RHOF RHOG RHOJ RHOQ RHOT1 RHPN2 RIBC1 RIC8B RIDA RILPL1
RIMKLB RIN3 RIOK1 RIOK2 RIOX1 RIPK1 RIPK2 RIPOR1 RIPPLY1 RITA1 RLIG1 RLIM RMC1 RMDN2 RMND5A RNASE4 RNASE7 RNASEH2C RNF103-CHMP3 RNF113A RNF113B RNF115 RNF122 RNF123 RNF13
RNF138P1 RNF139 RNF141 RNF145 RNF150 RNF151 RNF152 RNF166 RNF168 RNF169 RNF181 RNF216P1 RNF217 RNF217-AS1 RNF24 RNF32 RNF32-DT RNF34 RNF40 RNF41 RNF8 RNFT1 RNFT2 RNMT RNPS1
RNU11 RNU12 RNU4ATAC RO60 ROBO4 ROCK1P1 ROPN1L RP1L1 RP9 RPA3 RPAIN RPAP3 RPE RPF1 RPF2 RPGRIP1L RPIA RPL10 RPL14 RPL15 RPL17 RPL17-C18orf32 RPL18A RPL19 RPL21
RPL21P28 RPL21P44 RPL22L1 RPL23A RPL26 RPL27 RPL27A RPL29 RPL34 RPL35A RPL36AL RPL37 RPL4 RPL41 RPLP0 RPLP2 RPN1 RPN2 RPP25L RPPH1 RPRD1B RPRD2 RPS10 RPS10-NUDT3 RPS13
RPS14 RPS15 RPS15A RPS15AP10 RPS16 RPS19 RPS2 RPS20 RPS25 RPS26 RPS27L RPS28 RPS4X RPS5 RPS6KB1 RPS9 RPSA RPUSD2 RPUSD3 RPUSD4 RRAD RRAGA RRAGC RRAGD RRM2
RRN3P3 RRP1 RRP1B RRP36 RRP8 RRP9 RSAD1 RSBN1 RSL1D1 RSRP1 RSU1 RTCA RTCB RTF2 RTKN RTL1 RTL5 RTL8A RTL8B RTL8C RTL9 RTN2 RTN3 RTRAF RUFY1
RUFY2 RUFY3 RUNDC1 RUNX2 RUNX3 RUSC1 RUSC1-AS1 RUSC2 RUVBL2 RWDD1 RWDD2A RWDD4 RXFP4 S100A10 S100A12 S100A6 S100P S100PBP SAAL1 SACM1L SACS SAMD4B SAMD8 SAMTOR SAP130
SAP18 SAP25 SAP30L SARAF SARM1 SARNP SARS1 SART1 SASS6 SAV1 SAXO2 SAXO6 SBDS SBF2 SCAF8 SCAMP1 SCAMP2 SCAMP3 SCAND1 SCAND2P SCARA5 SCARB2 SCARF2 SCARNA1 SCARNA11
SCARNA13 SCARNA15 SCARNA18 SCARNA20 SCARNA21 SCARNA22 SCARNA3 SCARNA4 SCARNA6 SCARNA7 SCARNA8 SCG3 SCGB2B3P SCLT1 SCMH1 SCN1B SCO1 SCO2 SCP2 SCP2D1 SCRIB SCYL2 SDAD1 SDC4 SDCBP
SDCBP2 SDCCAG8 SDE2 SDF4 SDHA SDHAF2 SDHB SDHD SDK2 SEC11A SEC14L2 SEC24C SEC61A2 SEC61B SEC63 SECISBP2 SECISBP2L SELENOF SELENOH SELENOK SELENOM SELENON SELENOO SELP SEM1
SEMA3B SEMA3C SEMA4C SEMA5A SEMA6C SENP5 SENP8 SEPSECS SEPTIN1 SEPTIN10 SEPTIN14 SEPTIN2 SERAC1 SERF2-C15ORF63 SERGEF SERINC2 SERINC3 SERINC4 SERINC5 SERP1 SERPINA4 SERPINA5 SERPINA9 SERPINB12 SERPINB4
SERPINE3 SERTAD3 SESN1 SESN3 SETD1B SETD6 SETDB2 SETX SEZ6 SF3A2 SF3A3 SF3B3 SF3B4 SF3B5 SFI1 SFSWAP SFT2D3 SFXN2 SFXN3 SFXN5 SGCA SGCD SGCE SGF29 SGMS1
SGMS2 SGPP1 SGSH SGSM2 SGSM3 SGTA SGTB SH2B1 SH2B2 SH2D1A SH2D4A SH2D7 SH3BGRL3 SH3D19 SH3GL1 SH3KBP1 SH3PXD2A SH3RF1 SH3TC2 SHARPIN SHBG SHC3 SHC4 SHISA2 SHISAL1
SHLD2 SHPRH SHQ1 SIAE SIAH2 SIDT2 SIGLEC1 SIK2 SIKE1 SIL1 SIPA1 SIPA1L2 SIPA1L3 SIRAL1 SIRT1 SIRT2 SIRT3 SIRT4 SIRT7 SIX1 SIX2 SIX5 SKA3 SKINT1L SKP1
SLA SLA2 SLAIN2 SLBP SLC11A2 SLC12A1 SLC12A4 SLC13A3 SLC15A1 SLC15A3 SLC16A4 SLC16A7 SLC17A5 SLC18B1 SLC19A2 SLC20A1 SLC20A2 SLC22A13 SLC22A15 SLC22A17 SLC22A31 SLC23A1 SLC23A3 SLC25A1 SLC25A12
SLC25A15 SLC25A17 SLC25A2 SLC25A25 SLC25A27 SLC25A28 SLC25A29 SLC25A30 SLC25A32 SLC25A33 SLC25A37 SLC25A42 SLC25A45 SLC25A5 SLC25A5-AS1 SLC25A51 SLC26A11 SLC27A1 SLC27A3 SLC27A4 SLC29A1 SLC29A2 SLC2A1 SLC2A12 SLC2A2
SLC2A6 SLC2A8 SLC30A2 SLC30A5 SLC30A7 SLC31A1 SLC31A2 SLC34A2 SLC35A4 SLC35B2 SLC35B3 SLC35E1 SLC35E3 SLC35E4 SLC35F1 SLC35F5 SLC35F6 SLC35H1 SLC36A1 SLC36A4 SLC37A1 SLC37A3 SLC38A3 SLC38A6 SLC38A8
SLC39A10 SLC39A13 SLC39A6 SLC39A9 SLC3A1 SLC3A2 SLC41A2 SLC43A3 SLC44A3 SLC45A2 SLC49A4 SLC4A2 SLC50A1 SLC51B SLC52A2 SLC60A2 SLC67A1-AS SLC6A13 SLC6A16 SLC6A20 SLC7A3 SLC7A5P2 SLC7A6 SLC7A6OS SLC8B1
SLC9A5 SLC9C2 SLC9D1 SLCO4A1 SLEAR SLF1 SLF2 SLFN12 SLFN5 SLFNL1 SLIRP SLIRP-OT1 SLIT2-IT1 SLK SLMAP SLMO2-ATP5E SLN SLTM SLU7 SMAP1 SMAP2 SMARCA2 SMARCB1 SMARCC1 SMARCC2
SMARCD1 SMARCD2 SMC1A SMC5 SMC6 SMCHD1 SMCO2 SMCR8 SMG1 SMG9 SMIM10 SMIM11 SMIM12 SMIM13 SMIM14 SMIM15 SMIM19 SMIM29 SMIM5 SMIM7 SMO SMOC1 SMOX SMPD2 SMTN
SMYD1 SNAPC2 SNAPC3 SNAPC5 SNAPIN SNHG1 SNHG10 SNHG12 SNHG32 SNHG8 SNHG9 SNIP1 SNORA10 SNORA11 SNORA11B SNORA13 SNORA14A SNORA14B SNORA15 SNORA16A SNORA16B SNORA17A SNORA17B SNORA18 SNORA20
SNORA22 SNORA24 SNORA26 SNORA27 SNORA30 SNORA31 SNORA33 SNORA36A SNORA37 SNORA38 SNORA3A SNORA3B SNORA4 SNORA40 SNORA41 SNORA44 SNORA46 SNORA47 SNORA48 SNORA50C SNORA51 SNORA52 SNORA53 SNORA55 SNORA56
SNORA58 SNORA5A SNORA5B SNORA5C SNORA6 SNORA61 SNORA62 SNORA63 SNORA64 SNORA65 SNORA67 SNORA68 SNORA69 SNORA70 SNORA70C SNORA70E SNORA71A SNORA71B SNORA74A SNORA74B SNORA78 SNORA7B SNORA8 SNORA80B SNORA81
SNORD10 SNORD100 SNORD102 SNORD104 SNORD108 SNORD11 SNORD110 SNORD111 SNORD111B SNORD113-1 SNORD113-4 SNORD113-5 SNORD113-6 SNORD113-7 SNORD113-9 SNORD114-20 SNORD114-21 SNORD114-31 SNORD115-45 SNORD116-1 SNORD116-10 SNORD116-11 SNORD116-12 SNORD116-13 SNORD116-14
SNORD116-15 SNORD116-16 SNORD116-17 SNORD116-18 SNORD116-19 SNORD116-20 SNORD116-22 SNORD116-23 SNORD116-3 SNORD116-4 SNORD116-7 SNORD116-9 SNORD117 SNORD119 SNORD11B SNORD123 SNORD124 SNORD126 SNORD127 SNORD138 SNORD15B SNORD16 SNORD18A SNORD18B SNORD18C
SNORD19 SNORD19B SNORD1A SNORD1B SNORD21 SNORD22 SNORD24 SNORD25 SNORD26 SNORD27 SNORD28 SNORD29 SNORD30 SNORD31 SNORD32A SNORD33 SNORD34 SNORD35A SNORD35B SNORD36A SNORD36B SNORD36C SNORD37 SNORD38A SNORD38B
SNORD42A SNORD42B SNORD44 SNORD45B SNORD46 SNORD47 SNORD4A SNORD4B SNORD5 SNORD50A SNORD50B SNORD51 SNORD52 SNORD53 SNORD54 SNORD55 SNORD56B SNORD57 SNORD58A SNORD58B SNORD58C SNORD59A SNORD59B SNORD60 SNORD61
SNORD66 SNORD70 SNORD71 SNORD72 SNORD73A SNORD75 SNORD76 SNORD77 SNORD78 SNORD79 SNORD80 SNORD81 SNORD82 SNORD83A SNORD83B SNORD86 SNORD87 SNORD88A SNORD88B SNORD88C SNORD9 SNORD91A SNORD91B SNORD92 SNORD94
SNORD96B SNORD97 SNORD98 SNORD99 SNRNP25 SNRNP27 SNRNP35 SNRNP40 SNRNP48 SNRNP70 SNRPB2 SNRPD2 SNRPD3 SNTB1 SNTB2 SNU13 SNX15 SNX16 SNX17 SNX2 SNX21 SNX25 SNX27 SNX32 SNX4
SNX6 SNX9 SOAT1 SOCS1 SOCS4 SOD3 SOHLH2 SORBS1 SORBS2 SORBS3 SORT1 SOS1 SOWAHA SOWAHC SOX11 SOX15 SOX4 SP1 SP2 SPA17 SPAG9 SPART SPATA13 SPATA18 SPATA2
SPATA25 SPATA31H1 SPATA32 SPATS2 SPCS1 SPCS3 SPDYA SPDYE4 SPEF1 SPG21 SPHAR SPIDR SPIN2A SPINDOC SPMIP2 SPMIP5 SPNS2 SPOP SPOPL SPOUT1 SPP2 SPPL2A SPR SPRED1 SPRING1
SPRN SPRR2D SPRY1 SPRY2 SPRYD7 SPSB2 SPSB3 SPTAN1 SPTLC2 SPTLC3 SPTSSA SPTY2D1 SQLE SRCAP SREBF1 SRGN SRI SRP14 SRP19 SRP54 SRP68 SRP72 SRPRA SRPX SRPX2
SRRD SRRM1 SRRM5 SRRT SRSF8 SRXN1 SS18 SS18L1 SSBP2 SSC5D SSH1 SSH2 SSNA1 SSPN SSR1 SSR2 SSR3 SSR4P1 SSTR2 SSX2IP ST13 ST20 ST20-AS1 ST20-MTHFS ST3GAL1
ST3GAL2 ST3GAL3 ST3GAL4 ST3GAL5 ST6GALNAC4 ST7-AS2 ST7-OT3 ST7L ST8SIA5 STAC3 STARD10 STARD4 STARD7 STARD8 STARD9 STAT2 STAT3 STAT5B STAU2 STBD1 STEAP2 STIL STIM1 STIM2 STING1
STIP1 STK10 STK11 STK11IP STK17B STK25 STK40 STMP1 STOML2 STON1 STON1-GTF2A1L STPG2 STRA13 STRADB STRBP STRIP2 STT3B STUB1 STUM STX12 STX18 STX1A STX2 STX3 STX4
STX5 STX6 STXBP3 STXBP4 STXBP6 STYX STYXL1 STYXL2 SUCLA2 SUCO SUDS3 SUFU SUGP2 SUGT1 SULF1 SULT4A1 SUMF2 SUMO1 SUMO1P3 SUMO2 SUN2 SUPT16H SUPT5H SURF6 SUV39H2
SUZ12 SVEP1 SVOP SWAP70 SYAP1 SYCE1L SYDE2 SYK SYNCRIP SYNE3 SYNGR2 SYNJ1 SYNM SYNPO2 SYNRG SYS1 SYS1-DBNDD2 SYT11 SYT6 SZT2 TAC4 TAF12 TAF13 TAF2 TAF3
TAF5L TAF6 TAF7 TAF7L TAF9 TAFA2 TANC2 TAPT1 TARS1 TARS3 TAS2R10 TAS2R14 TAS2R20 TAS2R4 TAS2R40 TAS2R46 TASP1 TATDN1 TAX1BP3 TBC1D1 TBC1D10B TBC1D13 TBC1D14 TBC1D17 TBC1D20
TBC1D23 TBC1D2B TBC1D3 TBC1D3F TBC1D8 TBC1D9B TBCC TBK1 TBKBP1 TBPL2 TBX19 TBXA2R TC2N TCAF1 TCEA1 TCEA3 TCEAL1 TCEAL4 TCEAL8 TCF24 TCF25 TCFL5 TCIM TCP11 TCP11L2
TDRD7 TDRKH TECPR1 TECPR2 TEF TEKTIP1 TELO2 TENM4 TENT4B TENT5A TERF1 TERF2 TET1 TEX10 TEX11 TEX22 TEX261 TEX264 TFAM TFB1M TFB2M TFDP1 TFF3 TFRC TGDS
TGFB1 TGFB1I1 TGFB2 TGFB3 TGIF2-RAB5IF TGM3 TGM5 TGOLN2 TGS1 THAP11 THAP12 THAP2 THAP3 THEM5 THG1L THOC2 THOC6 THOP1 THRAP3 THRSP THUMPD1 TIA1 TICAM1 TIGAR TIGD1
TIGD3 TIGD5 TIGD6 TIGD7 TIMM10 TIMM13 TIMM17A TIMM17B TIMM44 TIMM50 TIMM8A TIMM8B TIMM9 TIRAP TJP1 TK2 TKFC TLCD1 TLCD3A TLCD4-RWDD3 TLE2 TLL2 TLR2 TLR3 TLR4
TLR6 TM2D2 TM4SF19 TM4SF19-DYNLT2B TM4SF4 TM7SF3 TMA7 TMBIM4 TMCC2 TMCC3 TMCO6 TMED2 TMED5 TMED8 TMED9 TMEM100 TMEM105 TMEM106B TMEM109 TMEM116 TMEM120A TMEM120B TMEM123 TMEM126B TMEM127
TMEM131L TMEM132A TMEM138 TMEM140 TMEM141 TMEM144 TMEM14A TMEM14C TMEM154 TMEM161B TMEM167A TMEM169 TMEM170B TMEM175 TMEM176A TMEM179B TMEM18 TMEM183A TMEM183BP TMEM187 TMEM198 TMEM205 TMEM207 TMEM222 TMEM223
TMEM230 TMEM239 TMEM243 TMEM244 TMEM245 TMEM248 TMEM255A TMEM255B TMEM259 TMEM260 TMEM263 TMEM268 TMEM270 TMEM35A TMEM38B TMEM41A TMEM41B TMEM47 TMEM50A TMEM50B TMEM60 TMEM63A TMEM65 TMEM68 TMEM70
TMEM72 TMEM80 TMEM86A TMEM87B TMEM95 TMEM98 TMEM9B TMLHE TMOD4 TMPO TMSB10 TMSB15B TMSB4X TMSB4Y TMT1B TMTC2 TMTC4 TMX1 TNC TNFAIP2 TNFAIP8 TNFRSF10D TNFRSF19 TNFRSF21 TNFSF13
TNFSF15 TNFSF4 TNFSF8 TNIP1 TNK2 TNNC1 TNNI3 TNPO3 TNS1 TNS2 TOM1L2 TOMM20 TOMM34 TOMM40 TOMM6 TOMM70 TOP1MT TOP3A TOPBP1 TOR1AIP1 TOR1B TOR2A TOX4 TP53 TP53BP1
TP53I13 TP53RK TPH1 TPI1 TPI1P2 TPMT TPR TPRG1L TPRN TPST1 TPX2 TRAF2 TRAF3IP2-AS1 TRAF6 TRAF7 TRAFD1 TRAK1 TRAK2 TRAPPC1 TRAPPC11 TRAPPC13 TRAPPC2L TRAPPC3 TRAPPC4 TRAPPC6B
TRAPPC8 TREM1 TRIM13 TRIM17 TRIM2 TRIM23 TRIM24 TRIM32 TRIM33 TRIM34 TRIM4 TRIM41 TRIM44 TRIM45 TRIM47 TRIM54 TRIM62 TRIM63 TRIM65 TRIM68 TRIP6 TRIQK TRIR TRIT1 TRMT11
TRMT13 TRMT2A TRMT44 TRMT5 TRMT6 TRMT61A TRMT61B TRMU TRPM4 TRPM7 TRPV1 TRPV4 TRRAP TRUB2 TSACC TSEN15 TSLIG2 TSLIG3A TSLIG3B TSN TSNAX TSNAX-DISC1 TSPAN11 TSPAN12 TSPAN18
TSPAN19 TSPAN3 TSPAN4 TSPYL1 TSPYL2 TSPYL3 TSPYL4 TSPYL5 TSR1 TSSK3 TST TTBK2 TTC1 TTC12 TTC14 TTC16 TTC17 TTC19 TTC21A TTC39A TTC7B TTC8 TTC9C TTF1 TTI1
TTI2 TTLL4 TTTY16 TTYH3 TUBA1B TUBA4A TUBA4B TUBB2B TUBB3 TUBB6 TUBD1 TUBE1 TUBG1 TUBG2 TUBGCP4 TUFM TUFT1 TULP4 TUSC1 TUSC3 TUT1 TUT7 TWF1 TWF2 TXLNB
TXLNG TXLNGY TXN TXNDC11 TXNDC12 TXNDC16 TXNDC5 TXNL4B TYRO3 TYSND1 U2AF1L4 UAP1 UBA52 UBA6 UBAC1 UBAC2 UBAC2-AS1 UBAP1 UBAP2 UBAP2L UBASH3A UBB UBE2A UBE2D4 UBE2G2
UBE2Q1 UBE2Q2 UBE2QL1 UBE2S UBE2V1 UBE2V2 UBFD1 UBL5 UBLCP1 UBN1 UBN2 UBQLN4 UBR4 UBR7 UBXN1 UBXN2A UBXN4 UBXN6 UBXN7 UCHL3 UCHL5 UCK2 UCN UFM1 UGDH
UGGT1 UGT1A1 UGT2B4 UGT2B7 UIMC1 ULK3 UMODL1-AS1 UNC119 UNC119B UNC13B UNC13D UNC50 UNC79 UNC80 UNK UPF3A UQCC5 UQCC6 UQCR10 UQCR11 UQCRB UQCRBP1 UQCRC2 UQCRFS1 UQCRH
UQCRHL UQCRQ URB2 URGCP URGCP-MRPS24 UROD UROS USB1 USF2 USF3 USO1 USP1 USP11 USP13 USP14 USP18 USP19 USP20 USP21 USP24 USP25 USP32 USP34 USP36 USP37
USP39 USP4 USP42 USP48 USP49 USP5 USP50 USP6NL USP8 USP9Y UTP11 UTP14C UTP18 UTP4 UTP6 UTRN UTS2R UTY UVRAG VAMP1 VAMP2 VAMP3 VAMP4 VANGL1 VASN
VAX2 VBP1 VCF1 VCL VCPIP1 VCPKMT VCX VDAC2 VDAC3 VEGFC VEGFD VEPH1 VEZT VGF VGLL2 VIPAS39 VIPR1 VIRMA VKORC1L1 VMA21 VMA22 VN1R1 VPS11 VPS13A VPS13B
VPS13C VPS13D VPS18 VPS26A VPS29 VPS33B VPS35 VPS36 VPS37A VPS39 VPS4B VPS50 VPS53 VPS72 VTA1 VTI1B VTN VTRNA1-1 VXN WARS1 WARS2 WASH2P WASHC5 WBP11 WBP1L
WBP2 WDFY2 WDHD1 WDPCP WDR25 WDR27 WDR3 WDR35 WDR37 WDR4 WDR45B WDR47 WDR54 WDR55 WDR59 WDR5B WDR6 WDR7 WDR74 WDR76 WDR77 WDR82 WDR87 WDR89 WDR91
WDR97 WDSUB1 WDTC1 WFIKKN1 WHAMM WIPI1 WIPI2 WLS WNT1 WNT10B WNT2 WNT5B WNT9A WRAP53 WSB1 WSB2 WTIP WWP2 XAB2 XCL1 XG XGY2 XKR3 XKR9 XPNPEP1
XPNPEP2 XPNPEP3 XPO5 XPO6 XRCC4 XRCC6 XXYLT1 XYLT1 YAE1 YAF2 YARS1 YARS2 YBEY YBX1 YBX2 YEATS2 YIF1A YIPF3 YJEFN3 YKT6 YME1L1 YPEL1 YPEL2 YRDC YTHDC2
YY1 ZACN ZAN ZBTB11 ZBTB18 ZBTB2 ZBTB32 ZBTB33 ZBTB35 ZBTB39 ZBTB41 ZBTB46 ZBTB48 ZBTB49 ZBTB6 ZBTB7C ZBTB8A ZC2HC1A ZC2HC1B ZC3H10 ZC3H12A ZC3H12C ZC3H13 ZC3H14 ZC3H18
ZC3H4 ZC3H8 ZC3HAV1L ZCCHC17 ZCCHC24 ZCCHC3 ZCCHC4 ZCCHC7 ZCCHC8 ZCRB1 ZCWPW1 ZDBF2 ZDHHC16 ZDHHC17 ZDHHC2 ZDHHC20 ZDHHC23 ZDHHC5 ZDHHC8BP ZER1 ZFAND1 ZFAND2A ZFAND2B ZFAS1 ZFAT-AS1
ZFC3H1 ZFHX2 ZFP1 ZFP30 ZFP36 ZFP36L1 ZFP62 ZFP64 ZFP69B ZFTA ZFTRAF1 ZFYVE16 ZGRF1 ZHX1-C8orf76 ZHX3 ZIC1 ZIC3 ZIC4 ZMAT5 ZMIZ2 ZMYM1 ZMYM5 ZMYND10 ZMYND11 ZMYND19
ZNF10 ZNF117 ZNF12 ZNF121 ZNF138 ZNF143 ZNF146 ZNF148 ZNF160 ZNF17 ZNF175 ZNF177 ZNF180 ZNF189 ZNF195 ZNF2 ZNF20 ZNF205 ZNF215 ZNF219 ZNF22 ZNF22-AS1 ZNF222 ZNF223 ZNF225
ZNF226 ZNF229 ZNF234 ZNF235 ZNF236 ZNF239 ZNF248 ZNF252P ZNF252P-AS1 ZNF26 ZNF260 ZNF263 ZNF264 ZNF275 ZNF277 ZNF280B ZNF280C ZNF280D ZNF281 ZNF282 ZNF300P1 ZNF317 ZNF318 ZNF319 ZNF324
ZNF354B ZNF366 ZNF37A ZNF382 ZNF394 ZNF396 ZNF397 ZNF398 ZNF415 ZNF420 ZNF425 ZNF433 ZNF436 ZNF436-AS1 ZNF440 ZNF441 ZNF451 ZNF460 ZNF48 ZNF500 ZNF507 ZNF512 ZNF524 ZNF526 ZNF527
ZNF529 ZNF530 ZNF542P ZNF543 ZNF549 ZNF551 ZNF564 ZNF565 ZNF566 ZNF570 ZNF571 ZNF574 ZNF582 ZNF584 ZNF587 ZNF594 ZNF595 ZNF597 ZNF609 ZNF620 ZNF622 ZNF623 ZNF625 ZNF625-ZNF20 ZNF638
ZNF639 ZNF662 ZNF664 ZNF664-RFLNA ZNF667 ZNF668 ZNF670 ZNF670-ZNF695 ZNF684 ZNF687 ZNF689 ZNF691 ZNF697 ZNF699 ZNF700 ZNF706 ZNF709 ZNF711 ZNF718 ZNF740 ZNF75A ZNF75D ZNF767P ZNF770 ZNF776
ZNF778 ZNF780A ZNF782 ZNF784 ZNF79 ZNF799 ZNF8 ZNF80 ZNF800 ZNF804A ZNF841 ZNF844 ZNF862 ZNF865 ZNF875 ZNF876P ZNF93 ZNFX1 ZNHIT2 ZNHIT6 ZNRF3 ZP3 ZRANB2 ZRSR2 ZSCAN16
ZSCAN20 ZSCAN22 ZSCAN29 ZSWIM4 ZSWIM5 ZSWIM7 ZSWIM8 ZW10 ZWILCH ZYG11B
